Organism: Homo sapiens
Source: Harmonizome dataset CORUM Protein Complexes
Set type: protein complex
Association: protein-protein complex associations from curated complexes
Measurement: association by literature curation

Genes (10):
- ACTR6 (actin related protein 6)
- ACTL6A (actin like 6A)
- RUVBL1 (RuvB like AAA ATPase 1)
- SRCAP (Snf2 related CREBBP activator protein)
- RUVBL2 (RuvB like AAA ATPase 2)
- YEATS4 (YEATS domain containing 4)
- EAF2 (ELL associated factor 2)
- H2AZ1 (H2A.Z variant histone 1)
- ZNHIT1 (zinc finger HIT-type containing 1)
- VPS72 (vacuolar protein sorting 72 homolog)

Set: SRCAP-associated chromatin remodeling complex
Link: http://mips.helmholtz-muenchen.de/genre/proj/corum/complexdetails.html?id=304
